Organism: Homo sapiens
Source: Harmonizome dataset DISEASES Text-mining Gene-Disease Association Evidence Scores
Set type: disease
Association: gene-disease associations from automated text-mining of biomedical literature
Measurement: association by text-mining

Genes (221):
NF1 NF2 RASA1 RDX MSN SPRED1 SDHB EZR SDHD NFIX NFIC SDHC EPB41 EVI2A OMG EVI2B RET PGLS TMEM127 PDGFRA LRRC37B HRAS TP53 SDHAF2 ZHX2
MTOR SLC1A7 SDHA SMARCB1 AKT1 KIT COPRS SUZ12 BLVRB BEX5 SPRY1 PTPN11 PTEN MLH1 NXPH3 CDC42 PMS2 MEN1 CRYBB2 CD34 MSH6 NHERF1 PAK1 CDKN2A PKN1
SLC1A5 RAC1 NAT14 LIMK2 RASL10B SGSM3 RAC3 FABP7 ADAP2 TEFM EGFR CCDC85A YAP1 HFM1 MSH2 TSC2 SLIT3 ASIC2 MAP2K2 IKBKG SUPT6H UTP6 RAB11FIP4 BLMH KRAS
ATP6V0B ADCY2 GFAP ERBB3 COL22A1 WASF1 ENO2 MAP3K11 CBX1 RIT1 MDK OLIG2 ELAVL2 NRAS NES NIPSNAP1 RGL2 LAYN NGF DHH RB1 SST CDKN2B KITLG RAC2
SMUG1 TTC28 RASA2 PXN RALGDS IGKV1D-42 ARHGAP1 PRKAR1A DCAF1 MAX LIMK1 KIAA1549 CRLF3 PLEK WSB1 CRTAC1 FAF2 POU3F1 CLDN1 APOBEC3C NRG1 DPYSL2 EGLN1 TYRO3 GLI1
PRKN CLDN7 SEMA4F CCND1 AK3 ERBB2 B3GAT1 STAM RRAS RICTOR RNF135 RHEB VHL ADGRB3 NEFH PDGFRL CD44 PITPNB ELAVL1 APIP SLK RPRM RASD1 SHOC2 RANBP9
GAP43 DPH2 LATS2 SOX10 MEOX1 ATAD5 PTCH2 TSC1 SOX9 SEMA3F RNF7 S100A5 HAVCR2 SNX1 METAP2 CYP4F22 HMMR IGF1R CA8 TEAD4 ANO1 PTER MAP2K1 NGFR CPD
NMUR2 MATN2 NLK TOP2A CNNM4 NFATC4 PPP1R14A ARHGAP26 FAXDC2 RAB40AL SIK2 RALA EYA2 SYT7 KRT83 MPZ MLANA TYR BNIP2 MIR10B CHGA CALCA PPP1R12A PDGFB MIB1
MITF WWC1 CRYBB3 CUL1 UNC119 HGS NBR1 FOS NEXN MBNL2 STRADA SOS1 SAV1 SRC TP53AIP1 BEST3 MLST8 EREG KIF1B RRAS2 PDGFRB

Gene set: neurofibromatosis
The presence of multiple cutaneous neurofibromas. (Human Phenotype Ontology, HP_0001067)
